Organism: Xenopus tropicalis
Source: Gene Ontology annotations
Aspect: biological process
Evidence codes: IBA biological aspect of ancestor

Genes annotated directly (1):
- tmem94 (transmembrane protein 94): involved in, IBA

GO term: magnesium ion transport from cytosol to endoplasmic reticulum
The directed movement of magnesium ion from cytosol to endoplasmic reticulum.
Identifier: GO:0160176
Parent terms: is a cytosol to endoplasmic reticulum transport; is a magnesium ion transmembrane transport
